Organism: Homo sapiens
Source: CellMarker 2.0
Tissue: Gonad
Condition: normal

Marker genes (1):
- MAGE-A4: experiment (PMID 29393262)

Cell type: Premeiotic germ cell, Gonad
Cell Ontology: CL:0000586
Papers: Androgen Insensitivity Syndrome at Prepuberty: Marked Loss of Spermatogonial Cells at Early Childhood and Presence of Gonocytes up to Puberty. Sexual development : genetics, molecular biology, evolution, endocrinology, 2018 (PMID 29393262)
